GO term: diphthine methyl ester synthase activity
Species: Rattus norvegicus
Database: Gene Ontology annotations
Description: Catalysis of the reaction: 2-[(3S)-amino-3-carboxypropyl]-L-histidyl-[translation elongation factor 2] + 4 S-adenosyl-L-methionine = diphthine methyl ester-[translation elongation factor 2] + 3 H+ + 4 S-adenosyl-L-homocysteine.
Identifier: GO:0141133
Parent terms: is a protein methyltransferase activity; is a S-adenosylmethionine-dependent methyltransferase activity
Aspect: molecular function
Evidence codes: IEA electronic annotation; ISO sequence orthology

Genes annotated directly (1):
- Dph5 (diphthamide biosynthesis 5): enables, IEA; ISO
